Organism: Homo sapiens
Source: ChEA3, ARCHS4 co-expression library
Content: the 300 genes whose expression follows the factor's most closely across public RNA-seq samples

Co-expressed genes (300):
SFTPB, SFTA2, SFTPA1, NAPSA, PEBP4, CRTAC1, SDR16C5, PRG4, SFTPA2, ROS1, RASGRF1, SLC34A2, FGF6, SFTPD, ABCA3, AR, CLIC5, CBX3P9, PRKACG, THBS4, SFTPC, ABCD1P5, LAMP3, RBFOX1, SCARA5,
SNAP25, SLC12A5, GABRA4, SV2B, FGF10, PSD3, RRM2P2, OR10J3, SNAP91, PPP2R2C, NAPB, SNED1, KCNA2, KCNJ9, MEF2B, KCNT1, DTX1, PLA2G4F, CAMK2B, DNM1, SLC17A7, TNXB, SFTA3, ADGRF5, CYB5A,
FAIM2, KLK2, PACSIN1, PREPL, PLCB1, SCN2B, SYN2, SULT4A1, DIRAS2, CAMK2A, ATP2B3, TPPP, CAMKK2, PHYHIP, ABCC12, SNCB, RIMS3, KIF5A, PTENP1, GABRD, RPH3A, GABRA1, RAPGEF5, STEAP4, SLC22A31,
NDRG4, SCAMP5, STXBP1, CADPS2, FTH1P23, SLC46A2, FGF21, CXCL17, PRKCE, GRIN1, PHF24, ADAM22, SLC6A17, DUOXA1, FTH1P10, ATP5MC1P3, PTCHD3, PRUNE2, DLGAP1, FRRS1L, RAB6B, PRAC1, CPLX2, SYN1, PPFIA4,
GPR158, ATP1A3, PEX12P1, NAP1L2, MOS, ATP2B2, MACO1, LGI3, HMGA1P3, DLG2, STX1B, HPCAL4, SYP, UNC13A, GABBR1, DNAJC6, AK5, MAP1A, CPLX1, FRMPD4, SCN2A, KCTD16, BSN, BCL2L2, NGEF,
IL22RA2, GRAMD4P2, NDNF, SPTBN2, MTURN, PNMA8B, CLCN4, IQSEC3, CTSH, NKX3-1, MAOA, ADAM11, CADM2, OLFM1, C4BPA, JPH3, KCNC2, KCNA1, PPIAP16, CAMK2N1, ALDH5A1, FGF14, CEND1, GABRG2, DOCK3,
GRIN2A, GRIK2, RAB3A, TMEM151B, RPL6P27, PRKCZ, B3GAT1, DHH, PMS2, SLC26A9, CADM3, SERPINA9, KCNS1, MAPK8IP2, PRKAR1B, CBX3P4, SYT1, AGR3, KNDC1, TRGV9, ANKRD24, LYNX1, GABBR2, HSPA12A, ATP8A1,
CKMT1B, GAS7, EPB41L1, MICU3, ATP1B1, SCN1A, CLSTN1, ADCY1, SLC8A2, VSNL1, RAPGEF4, SYT7, SPTBN4, CA11, ANK2, OGDHL, MUC1, CHN1, SYNGR1, CDON, NRXN3, ACADL, KIAA1549L, TEF, KALRN,
BRSK1, CAMKK1, PFKFB1, KCNC1, KIF1A, RUNDC3A, ZNF365, IGLV2-23, NCDN, CLSTN3, GNAO1, SHC3, CNKSR2, PEX5L, CACNG3, REPS2, ZBTB18, GRM5, NRXN2, RHOBTB2, RAP1GAP, COX5AP2, WNK2, DPPA2, SGIP1,
UNC5A, HCN1, SH3GL2, CREG2, UNC13C, KCNB1, CNTNAP4, RGS7BP, DLG4, AHI1, PRKCG, MACROD2, ARHGAP32, AKR1B1P2, SCN1B, CPB2, CMKLR2, NKX2-1, LONRF2, FAM131B, ADAM23, UNC13B, RIMS1, JPH4, KCNQ5,
KIAA0513, MAPT, NDRG2, IDS, CNTN1, PPP3CB, THPO, JAKMIP3, WASF3, PDE4DIP, IGHV4-34, TMOD2, SYNE1, GABRB2, UNC80, NFIX, MSH4, MAPRE3, YWHAG, ASPNAT, GOT1, MEF2C, CNTNAP1, CPEB3, LRTM2,
HOMER2, HAPLN4, NSF, PGC, CORO6, MAGEA11, HLF, LMO3, CLIP3, CASP12, STXBP5L, PKD1, PPP3R1, DDN, GML, KRT18P3, HMGA1P8, EEF1A2, STEAP2, OPCML, RTN1, HDAC1P1, RETREG1, DNAJB2, RBFOX3

Transcription factor: ZNF385B (zinc finger protein 385B)
